microRNA set: integrin alpha5-beta1 complex (GO:0034674)
Species: Rattus norvegicus
Database: miEAA, GO Annotations indirect mature

microRNAs (2):
rno-miR-124-3p, rno-miR-29b-3p
